hyperekplexia 1
Xenopus laevis, Alliance of Genome Resources disease annotations

A hyperekplexia that has material basis in heterozygous, homozygous, or compound heterozygous mutation in the GLRA1 gene on chromosome 5q32.

Identifier: DOID:0060696
Synonyms: GLRA1-related condition; hereditary hyperekplexia 1; HKPX1
Parent terms: is a autosomal dominant disease; is a autosomal recessive disease; is a hyperekplexia
Evidence codes: IEA electronic annotation

Associated genes (2):
- glra1.S (glycine receptor alpha 1 S homeolog): implicated via orthology, IEA based on GLRA1 (Hsa)
- glra1.L (glycine receptor alpha 1 L homeolog): implicated via orthology, IEA based on GLRA1 (Hsa)
